Organism: Gallus gallus
Source: Gene Ontology annotations
Aspect: molecular function
Evidence codes: IBA biological aspect of ancestor; IEA electronic annotation

Genes annotated directly (2):
- A0A8V0X6A1: enables, IEA
- UBE2E1 (ubiquitin conjugating enzyme E2 E1): enables, IBA; IEA

GO term: ISG15 transferase activity
Catalysis of the transfer of ISG15 from one protein to another via the reaction X-ISG15 + Y = Y-ISG15 + X, where both X-ISG15 and Y-ISG15 are covalent linkages.
Identifier: GO:0042296
Parent terms: is a ubiquitin-like protein transferase activity
